Organism: Drosophila melanogaster
Source: Gene Ontology annotations
Aspect: biological process
Evidence codes: IEA electronic annotation

Genes annotated directly (1):
- LanA (Laminin A): involved in, IEA

Further genes annotated to more specific terms (273):
Abd-B, AdamTS-A, aft, ago, Akt, aPKC, apn, apt, arm, Atpalpha, awd, bark, barr, baz, Blimp-1, bnl, bou, bs, Btk, btl, btsz, Cad88C, Cad96Cb, CadN, caps,
Ccm3, CCT3, Cdc42, Cdk4, Cds, CG14933, CG3376, CG7497, Chc, chico, Cht12, Cht2, Cht5, Cht6, Cht7, ci, cnk, cold, colt, conv, cora, crb, crim, crok, Csk,
csw, ct, cv-c, DAAM, dally, DCTN1-p150, deltaCOP, Dhc64C, dia, Dlic, dlp, dmt, dnd, dome, dpp, dpy, drk, ds, dsh, Dsor1, dysf, ed, Egfr, elB, emp,
ems, en, esg, exp, Fas2, Fhos, fj, flz, foi, form3, ft, fz, gammaCOP, garz, Gasp, GckIII, Gli, grh, Gyc76C, Hakai, heca, hh, hid, hop, Hph,
Hr78, hry, Hs2st, Hs6st, Hsp60C, ich, Idgf6, if, IKKepsilon, InR, jing, kkv, klar, kni, knk, knrl, ksr, kug, kune, L, Lac, Lam, lin, lolal, M6,
mbf1, Mcr, Membrin, mew, Mhc, Mipp1, mir-274, Mkp3, Mmp1, Mmp2, mmy, Moe, Mrtf, mTor, Mtp, mys, N, Nach, noc, Np, Nrg, nrv2, Nrx-IV, Nsf2, nst,
obst-A, Osi15, Osi17, Osi18, Osi19, Osi20, Osi24, Osi9, pan, par-6, pasi1, pasi2, pck, peb, Pgant35A, pio, pnt, ppk11, ppk19, ppk28, Pten, Ptp10D, Ptp4E, put, pyd,
Rab11, Rab35, Rab39, Rac1, Rac2, Raf, Ras85D, Rbcn-3A, Rbcn-3B, reb, rhea, Rheb, rho, Rho1, RhoGEF2, RhoGEF64C, rib, rl, Rop, rtv, ru, Sac1, salm, sano, scb,
Sdc, Sec23, Sec24CD, Sec5, seq, serp, sfl, sgl, Shc, shg, shi, shot, sima, sinu, sli, Slik, Smn, Sos, SPARC, spi, Spn43Aa, sqh, sr, Src42A, Src64B,
stac, Stam, stan, Stat92E, stumps, sty, Syt1, Syx1A, tau, thr, Timp, tkv, tpr, Trf2, trh, Trhn, trn, trol, Tsc1, TSG101, ttk, Ubx, uif, vari, Vav,
verm, Vha100-1, Vha13, Vha26, Vha68-2, VhaAC39-1, VhaAC39-2, VhaPPA1-1, Vhl, vn, vri, wash, wat, wdp, wg, wkd, Wnt2, wts, wun, wus, zip, Zpr1, Zyx

GO term: respiratory system development
The progression of the respiratory system over time from its formation to its mature structure. The respiratory system carries out respiratory gaseous exchange.
Identifier: GO:0060541
Parent terms: is a system development; is a animal gross anatomical part developmental process
Child terms with annotated genes: open tracheal system development (265); trachea development (23)
